microRNA set: leukocyte mediated cytotoxicity (GO:0001909)
Species: Homo sapiens
Database: miEAA, GO Annotations indirect mature

microRNAs (45):
- hsa-miR-122-5p
- hsa-miR-6741-3p
- hsa-miR-1307-3p
- hsa-miR-200a-3p
- hsa-miR-4480
- hsa-miR-4430
- hsa-miR-7844-5p
- hsa-miR-33a-5p
- hsa-miR-2276-3p
- hsa-miR-3652
- hsa-miR-6499-3p
- hsa-miR-33b-5p
- hsa-miR-3674
- hsa-miR-1248
- hsa-miR-4638-5p
- hsa-miR-143-5p
- hsa-miR-3135b
- hsa-miR-5698
- hsa-miR-4778-3p
- hsa-miR-141-3p
- hsa-miR-6780a-3p
- hsa-miR-4284
- hsa-miR-5581-5p
- hsa-miR-365b-3p
- hsa-miR-130b-5p
- hsa-miR-6890-3p
- hsa-miR-4297
- hsa-miR-6875-3p
- hsa-miR-1304-3p
- hsa-miR-6789-3p
- hsa-miR-6881-3p
- hsa-miR-155-5p
- hsa-miR-607
- hsa-miR-504-3p
- hsa-miR-374a-5p
- hsa-miR-532-5p
- hsa-miR-7111-3p
- hsa-miR-4449
- hsa-miR-374b-5p
- hsa-miR-877-3p
- hsa-miR-138-2-3p
- hsa-miR-3613-3p
- hsa-miR-5693
- hsa-miR-205-3p
- hsa-miR-365a-3p
